# carboxyl-O-methyltransferase activity

Organism: Escherichia coli K-12
Source: Gene Ontology annotations
Aspect: molecular function
Evidence codes: IEA electronic annotation; IMP mutant phenotype

Catalysis of the transfer of a methyl group to the carboxyl group of an acceptor molecule to form a methyl ester.

Genes annotated directly (1):
- bioC (malonyl-acyl carrier protein methyltransferase): enables, IMP PMID:20693992; IEA

Further genes annotated to more specific terms (2):
- pcm (protein-L-isoaspartate O-methyltransferase)
- cheR (chemotaxis protein methyltransferase)

Identifier: GO:0010340
Parent terms: is a O-methyltransferase activity
Child terms with annotated genes: protein carboxyl O-methyltransferase activity (2)
